Organism: Homo sapiens
Source: Harmonizome dataset GAD Gene-Disease Associations
Set type: disease
Association: gene-disease associations curated from genetic association studies
Measurement: genetic association by data aggregation from genome-wide association and other genetic association studies

Genes (15):
CCL5 HLA-A HLA-DRA CXCR4 CYP3A5 ABCB1 HLA-DQB1 CX3CR1 CCR2 CYP3A4 HLA-DRB1 HLA-B CCR5 CYP2D6 CXCL12

Gene set: hiv infection
A viral infectious disease that results_in destruction of immune system, leading to life-threatening opportunistic infections and cancers, has_material_basis_in Human immunodeficiency virus 1 or has_material_basis_in Human immunodeficiency virus 2, which are transmitted_by sexual contact, transmitted_by transfer of blood, semen, vaginal fluid, pre-ejaculate, or breast milk, transmitted_by congenital method, and transmitted_by contaminated needles. The virus infects helper T cells (CD4+ T cells) which are directly or indirectly destroyed, macrophages, and dendritic cells. The infection has_symptom diarrhea, has_symptom fatigue, has_symptom fever, has_symptom vaginal yeast infection, has_symptom headache, has_symptom mouth sores, has_symptom muscle aches, has_symptom sore throat, and has_symptom swollen lymph glands. (Human Disease Ontology, DOID_526)
